GO term: identical protein binding (part 1 of 2)
Species: Escherichia coli K-12
Database: Gene Ontology annotations
Description: Binding to an identical protein or proteins.
Identifier: GO:0042802
Synonyms: isoform-specific homophilic binding
Parent terms: is a protein binding
Child terms with annotated genes: protein homodimerization activity (315)
Aspect: molecular function
Evidence codes: IBA biological aspect of ancestor; IDA direct assay; IEA electronic annotation; IMP mutant phenotype; IPI physical interaction

Genes annotated directly (472):
- accA: enables, IPI with accA PMID:23582331; IPI with accA PMID:24561554
- aceE: enables, IPI with aceE (occurs in cytoplasm) PMID:16858726
- acrA: enables, IPI with acrA PMID:16079137; IPI with acrA PMID:16531241; IPI with acrA PMID:19254725; IPI with acrA PMID:19805313; 1 more
- acrB: enables, IPI with acrB PMID:16079137; IPI with acrB PMID:16915237; IPI with acrB PMID:18223659; IPI with acrB PMID:22121023; 3 more
- adhE: enables, IPI with adhE PMID:16858726; IPI with adhE PMID:19698713
- aer: enables, IPI with aer PMID:21097634; IPI with aer PMID:21665965
- agaI: enables, IBA
- ahpC: enables, IPI with ahpC PMID:16858726; IPI with ahpC PMID:24561554
- aidB: enables, IPI with aidB PMID:18829440
- alaS: enables, IPI with alaS (occurs in cytoplasm) PMID:16858726
- aldA: enables, IDA PMID:3308886; IEA
- allR: enables, IPI with allR PMID:24561554
- amtB: enables, IPI with amtB PMID:18362341; IPI with amtB PMID:24899312
- ansA: enables, IDA PMID:17451745
- ansB: enables, IPI with ansB PMID:16858726; IPI with ansB PMID:25040257
- aphA: enables, IDA PMID:9011040
- aqpZ: enables, IDA PMID:10518952; IPI with aqpZ PMID:14691544; IDA PMID:16239219; IPI with aqpZ PMID:16239219; 2 more
- araC (DNA-binding transcriptional dual regulator AraC): enables, IPI with araC PMID:24561554; IPI with araC PMID:9103202
- araD: enables, IDA PMID:9548961
- arcA: enables, IPI with arcA PMID:18631241
- argG: enables, IPI with argG PMID:11738042
- argR: enables, IDA PMID:8594204
- arnA: enables, IDA PMID:15939024; IPI with arnA PMID:15939024
- aroC: enables, IDA PMID:2969724
- aroF: enables, IDA PMID:9387; IEA
- aroG: enables, IPI with aroG PMID:10425687; IDA PMID:26682; IPI with aroG PMID:26682; IEA
- aroH: enables, IDA PMID:1672127; IEA
- asnA: enables, IPI with asnA PMID:24561554; IPI with asnA PMID:9437423
- asnB: enables, IPI with asnB PMID:22841565; IPI with asnB PMID:24561554
- asnC: enables, IDA PMID:16528101
- aspA (aspartate ammonia-lyase): enables, IDA PMID:9230045; IEA
- aspC: enables, IPI with aspC PMID:16858726; IPI with aspC PMID:24561554; IBA
- atoB: enables, IDA PMID:9904
- baeR: enables, IPI with baeR PMID:18631241; IPI with baeR PMID:24561554
- bamB (outer membrane protein assembly factor BamB): enables, IPI with bamB PMID:21586578
- bamC: enables, IPI with bamC PMID:21586578
- bamE: enables, IPI with bamE (occurs in cell outer membrane) PMID:21212804; IPI with bamE (occurs in cell outer membrane) PMID:21586578
- betB: enables, IDA PMID:2194570
- bfr: enables, IPI with bfr PMID:16858726; IDA PMID:7032515; IPI with bfr PMID:7664064
- btuC: enables, IPI with btuC PMID:23000901
- cadA: enables, IPI with cadA PMID:16301313; IPI with cadA PMID:21148420; IPI with cadA PMID:21278708; IEA
- can: enables, IDA PMID:11316870
- cas1: enables, IPI with cas1 PMID:24561554; IPI with cas1 PMID:24793649
- cbpA: enables, IDA PMID:15184371; IDA PMID:20633229
- cdd: enables, IPI with cdd PMID:16858726; IPI with cdd PMID:24561554
- cecR (DNA-binding transcriptional dual regulator CecR): enables, IPI with cecR PMID:24561554
- chbF: enables, IDA PMID:10572139
- cheZ: enables, IPI with cheZ PMID:11278903; IPI with cheZ PMID:19834901
- clcA: enables, IPI with clcA PMID:18678918; IPI with clcA PMID:21048711; IPI with clcA PMID:23239938; IPI with clcA PMID:24036509; 1 more
- ClpB95: enables, IDA PMID:10493591; IDA PMID:11061966; IDA PMID:1400361; IPI with clpB (occurs in cytoplasm) PMID:16858726; 3 more
- clpP: enables, IPI with clpP PMID:16858726; IPI with clpP PMID:19368884; IPI with clpP PMID:20637416; IPI with clpP PMID:24561554; 2 more
- clpX: enables, IPI with clpX PMID:19914167; IPI with clpX PMID:23622246; IPI with clpX PMID:24561554; IPI with clpX PMID:25866879
- cmoB (tRNA U34 carboxymethyltransferase): enables, IDA PMID:25855808
- coaD: enables, IDA PMID:10480925
- codA: enables, IDA PMID:11812140; IPI with codA PMID:16858726; IPI with codA PMID:24561554
- cpxA: enables, IPI with cpxA PMID:24492262
- cpxP: enables, IPI with cpxP PMID:21317318
- cra: enables, IDA PMID:8195118
- creB: enables, IPI with creB PMID:18631241; IPI with creB PMID:24561554; IEA
- crp: enables, IPI with crp PMID:16906160; IPI with crp PMID:19359484; IPI with crp PMID:19805344; IPI with crp PMID:23644478
- csgB: enables, IPI with csgB PMID:17636121
- csgD: enables, IPI with csgD PMID:24561554; IPI with csgD PMID:26635367
- csgE: enables, IPI with csgE PMID:25219853
- csgF: enables, IDA PMID:31932609
- csgG: enables, IDA PMID:16420357; IPI with csgG PMID:19011034; IPI with csgG PMID:25219853; IDA PMID:25453093; 1 more
- csrD: enables, IDA PMID:26507976
- cueR: enables, IPI with cueR PMID:24627523; IPI with cueR PMID:26293965
- curlin: enables, IPI with csgA PMID:19966296
- cusC: enables, IDA PMID:21249122
- cusR: enables, IPI with cusR PMID:18631241; IPI with cusR PMID:24561554
- cynT: enables, IDA PMID:1740425
- cysB: enables, IMP PMID:11038360
- cysC: enables, IDA PMID:2549047
- cysK (cysteine synthase A): enables, IPI with cysK PMID:16858726; IPI with cysK PMID:22179612
- dapA: enables, IPI with dapA PMID:16858726; IPI with dapA PMID:24561554; IDA PMID:7832769
- dapB: enables, IDA PMID:7893644
- dapE: enables, IDA PMID:3276674
- dcd: enables, IDA PMID:15539408
- dcuS: enables, IPI with dcuS PMID:20453099; IPI with dcuS PMID:22101843
- degP: enables, IDA PMID:11919638; IPI with degP PMID:11919638; IPI with degP PMID:18496527; IPI with degP PMID:18697939; 6 more
- degQ: enables, IPI with degQ PMID:21893291; IPI with degQ PMID:22245966; IEA
- degS: enables, IPI with degS PMID:17981123; IPI with degS PMID:19836340; IEA
- deoD: enables, IPI with deoD PMID:16858726; IPI with deoD PMID:22569248; IPI with deoD PMID:24785777
- dfp: enables, IDA PMID:10922366
- dgcC: enables, IPI with dgcC PMID:32534064
- dgcM: enables, IDA PMID:23708798; IPI with dgcM PMID:23708798
- dgcN: enables, IDA PMID:27507823
- dgcZ: enables, IPI with dgcZ PMID:23769666
- dgkA (diacylglycerol kinase): enables, IDA PMID:19556511
- dgoR: enables, IDA PMID:30455279
- dgt: enables, IDA PMID:2826481
- dhaK: enables, IPI with dhaK PMID:16858726; IPI with dhaK PMID:21209328
- diaA: enables, IPI with diaA (occurs in protein-containing complex) PMID:17699754
- dnaA: enables, IPI with dnaA PMID:18284581; IPI with dnaA PMID:19833870
- dnaB: enables, IPI with dnaB (occurs in DNA helicase complex; occurs in protein-containing complex; occurs in replisome) PMID:10404597; IPI with dnaB (occurs in DNA helicase complex; occurs in protein-containing complex; occurs in replisome) PMID:10404598; IPI with dnaB (occurs in DNA helicase complex; occurs in protein-containing complex; occurs in replisome) PMID:14557266; IPI with dnaB (occurs in DNA helicase complex; occurs in protein-containing complex; occurs in replisome) PMID:7989299; 1 more
- dnaN: enables, IPI with dnaN PMID:1349852; IPI with dnaN PMID:16858726; IPI with dnaN PMID:19834901; IPI with dnaN PMID:23435564; 3 more
- dnaT: enables, IDA PMID:23418648; IPI with dnaT PMID:25265331
- DnaX-gamma: enables, IPI with dnaX (occurs in DNA polymerase III, clamp loader complex) PMID:11101526; IPI with dnaX (occurs in DNA polymerase III, clamp loader complex) PMID:11463787
- dps: enables, IPI with dps PMID:16858726; IPI with dps PMID:33033219; IPI with dps PMID:9546221
- dut: enables, IDA PMID:1311056
- dxr: enables, IDA PMID:9707569
- eda (KHG/KDPG aldolase): enables, IPI with eda PMID:16858726; IPI with eda PMID:24561554; IPI with eda PMID:7007372
- emrA: enables, IPI with emrA PMID:19805313; IPI with emrA PMID:24561554
- emrE: enables, IPI with emrE PMID:18024586; IPI with emrE PMID:20541505
- eno: enables, IPI with eno PMID:15236960; IPI with eno PMID:16858726
- entA: enables, IPI with entA PMID:21166461; IDA PMID:2521622
- entB: enables, IPI with entB PMID:17675380; IPI with entB PMID:24561554
- entH: enables, IDA PMID:19193103
- envZ: enables, IPI with envZ PMID:10426948; IPI with envZ PMID:19432797
- etk (protein-tyrosine kinase Etk): enables, IPI with etk PMID:18497741; IEA
- eutL: enables, IPI with eutL PMID:19451619; IPI with eutL PMID:20044574
- eutM: enables, IDA PMID:20044574
- eutN: enables, IDA PMID:17588214
- eutS: enables, IDA PMID:20044574; IPI with eutS PMID:20044574
- exbB: enables, IDA PMID:27654919; IDA PMID:9811664
- exbD: enables, IPI with exbD PMID:21984795; IPI with exbD PMID:22493019; IPI with exbD PMID:24561554
- fabG: enables, IDA PMID:11669613
- fabI: enables, IPI with fabI PMID:10398587; IPI with fabI PMID:10493822; IDA PMID:15491144
- fabZ: enables, IDA PMID:7806516
- fbaA: enables, IPI with fbaA PMID:24561554; IPI with fbaA PMID:8836102; IPI with fbaA PMID:8939754
- fbaB: enables, IPI with fbaB (occurs in cytoplasm) PMID:16858726; IPI with fbaB PMID:9531482
- fbp: enables, IDA PMID:11825604
- feoB: enables, IPI with feoB PMID:19629046; IPI with feoB PMID:24561554
- fhlA: enables, IDA PMID:8034727
- fieF (Zn(2(+))/Fe(2(+))/Cd(2(+)) exporter): enables, IPI with fieF PMID:19749753
- fimA: enables, IPI with fimA PMID:18400183
- fklB: enables, IPI with fklB PMID:16858726; IPI with fklB PMID:24561554
- fliG: enables, IPI with fliG PMID:20346719; IPI with fliG PMID:21673656; IPI with fliG PMID:26854663
- fliI (flagellar export ATPase FliI): enables, IPI with fliI PMID:19834901; IPI with fliI PMID:24561554; IPI with fliI PMID:8604139
- fliL: enables, IDA PMID:21244534
- focA: enables, IDA PMID:20041954; IEA
- folB: enables, IDA PMID:9651328
- folE (GTP cyclohydrolase 1): enables, IPI with folE PMID:11087827
- folM: enables, IDA PMID:24517487
- folX: enables, IDA PMID:10378270; IDA PMID:9651328
- frlB: enables, IDA PMID:12147680
- frlC (fructoselysine 3-epimerase): enables, IDA PMID:14641112
- frmA: enables, IPI with frmA PMID:16858726; IPI with frmA PMID:24561554
- fsaA: enables, IDA PMID:12051943
- ftnA: enables, IDA PMID:8281950
- ftsA: enables, IPI with ftsA (occurs in plasma membrane) PMID:15774864; IMP PMID:17986188; IPI with ftsA (occurs in plasma membrane) PMID:17986188; IPI with ftsA (occurs in plasma membrane) PMID:18186792; 1 more
- ftsB: enables, IDA PMID:23520975
- ftsK: enables, IDA PMID:24302254
- ftsQ: enables, IPI with ftsQ (occurs in plasma membrane) PMID:15774864; IPI with ftsQ (occurs in plasma membrane) PMID:17185541; IPI with ftsQ (occurs in plasma membrane) PMID:18312270; IPI with ftsQ (occurs in plasma membrane) PMID:21784946
- ftsZ: enables, IPI with ftsZ PMID:18394147; IPI with ftsZ PMID:19415799; IPI with ftsZ PMID:19541655; IPI with ftsZ PMID:21216995; 5 more
- fucI: enables, IPI with fucI PMID:16858726; IPI with fucI PMID:24561554
- fucU: enables, IDA PMID:15060078
- fumA (fumarase A): enables, IPI with fumA PMID:16858726; IPI with fumA PMID:24561554
- fumC: enables, IDA PMID:3282546; IEA
- gabD: enables, IDA PMID:20174634
- galE: enables, IPI with galE (occurs in cytoplasm) PMID:16858726; IPI with galE (occurs in cytoplasm) PMID:24561554
- galR: enables, IPI with galR PMID:19007420; IPI with galR PMID:24561554
- galU: enables, IDA PMID:7961613
- gapA: enables, IPI with gapA PMID:10978154; IPI with gapA PMID:16858726
- gatD: enables, IPI with gatD PMID:22979983
- gcl: enables, IDA PMID:18176558
- gcvP: enables, IPI with gcvP (occurs in cytoplasm) PMID:16858726
- gdhA: enables, IPI with gdhA PMID:241744
- glaH: enables, IDA PMID:11910018
- gldA: enables, IDA PMID:6365902
- glgC: enables, IDA PMID:27545622
- glmM: enables, IDA PMID:10231382
- glmU: enables, IDA PMID:21370307
- glnA: enables, IPI with glnA (occurs in cytoplasm) PMID:16858726
- glnL: enables, IPI with glnL PMID:12838411; IPI with glnL PMID:15150219; IPI with glnL PMID:24561554
- glpG: enables, IPI with glpG PMID:17051161; IPI with glpG PMID:25009246
- glpK: enables, IPI with glpK PMID:16858726; IPI with glpK PMID:9817843
- gltA: enables, IDA PMID:1091285; IPI with gltA (occurs in cytoplasm) PMID:16858726; IPI with gltA (occurs in cytoplasm) PMID:24561554
- glyA: enables, IPI with glyA (occurs in cytoplasm) PMID:16858726; IPI with glyA (occurs in cytoplasm) PMID:19909338
- gmhA (D-sedoheptulose 7-phosphate isomerase): enables, IDA PMID:18056714
- gmk: enables, IDA PMID:16140325; IDA PMID:8390989
- gmm: enables, IDA PMID:15274914; IDA PMID:16981689
- gnd: enables, IPI with gnd PMID:24561554
- gnsA: enables, IPI with gnsA PMID:24561554
- gpt: enables, IPI with gpt PMID:9100006
- groL: enables, IPI with groL PMID:16858726; IPI with groL PMID:17098196; IPI with groL PMID:18334219; IPI with groL PMID:18568038; 5 more
- groS: enables, IPI with groS PMID:10077571; IPI with groS PMID:16858726; IDA PMID:3017973
- gshB: enables, IDA PMID:6389479
- GspDalpha: enables, IPI with gspD PMID:28067918
- gstB (glutathione S-transferase GstB): enables, IPI with gstB PMID:24561554
- guaA: enables, IPI with guaA (occurs in cytoplasm) PMID:16858726; IPI with guaA (occurs in cytoplasm) PMID:8548458
- guaB: enables, IDA PMID:44191
- guaC: enables, IDA PMID:21298178
- gutQ: enables, IDA PMID:16199563
- gyrA (DNA gyrase subunit A): enables, IPI with gyrA PMID:15698572; IPI with gyrA PMID:16858726; IPI with gyrA PMID:19647513; IPI with gyrA PMID:19834901
- H-NS: enables, IPI with hns PMID:12592399; IPI with hns PMID:16303134; IPI with hns PMID:9398522
- hcxA: enables, IPI with hcxA PMID:24561554
- hda: enables, IPI with hda PMID:15150238; IPI with hda PMID:24561554
- hdeA: enables, IPI with hdeA PMID:20080625
- hdhA: enables, IDA PMID:2007545
- hemA: enables, IDA PMID:1990004
- hicB: enables, IDA PMID:31495532
- hisB: enables, IPI with hisB PMID:24561554
- hisC: enables, IDA PMID:2999081
- hiuH: enables, IDA PMID:12542701; IDA PMID:18656475
- hlyE: enables, IPI with hlyE PMID:16688219; IPI with hlyE PMID:19421192
- hpt: enables, IPI with hpt PMID:12070315
- hslU: enables, IPI with hslU PMID:10693812; IPI with hslU PMID:12670962; IPI with hslU PMID:16858726; IPI with hslU PMID:9033594
- hslV (peptidase component of the HslVU protease): enables, IPI with hslV PMID:12670962; IPI with hslV PMID:16858726; IPI with hslV PMID:24627523; IPI with hslV PMID:9033594; 1 more
- Hsp33: enables, IPI with hslO PMID:22265690
- hspQ: enables, IDA PMID:15569148
- htpG: enables, IPI with htpG PMID:15837196; IPI with htpG PMID:16858726; IPI with htpG PMID:18462680; IPI with htpG PMID:24561554
- hupA: enables, IPI with hupA PMID:12875839; IEA
- hupB: enables, IPI with hupB PMID:12875839; IEA
- hybG: enables, IDA PMID:23851071
- hypA: enables, IPI with hypA PMID:15995183
- hypC: enables, IDA PMID:23851071
- hypT: enables, IDA PMID:22223481
- hyuA: enables, IDA PMID:11092864
- iadA: enables, IDA PMID:12718528
- ibpA: enables, IDA PMID:12071954; IPI with ibpA PMID:20433838
- ibpB (small heat shock protein IbpB): enables, IDA PMID:10187768; IPI with ibpB PMID:20433838; IPI with ibpB PMID:24561554
- ilvC: enables, IDA PMID:23036858
- ilvE: enables, IDA PMID:378964
- intS: enables, IDA PMID:20494389
- iscR: enables, IPI with iscR PMID:23644595; IPI with iscR PMID:24561554
- iscU: enables, IPI with iscU PMID:11972033; IPI with iscU PMID:24561554
- ispB: enables, IPI with ispB PMID:20051244
- ispD: enables, IDA PMID:15379557
- ispF: enables, IDA PMID:11829504
- katE: enables, IPI with katE PMID:16858726; IPI with katE PMID:24561554; IDA PMID:7663946
- katG: enables, IDA PMID:3886630
- kbaY (tagatose-1,6-bisphosphate aldolase 1): enables, IDA PMID:10712619
- kch (K(+) channel Kch): enables, IDA PMID:9657392
- kdsA: enables, IDA PMID:10734095
- kdsD: enables, IDA PMID:12805358
- kduI: enables, IDA PMID:16152643
- lacA: enables, IPI with lacA PMID:7592843
- lacI (DNA-binding transcriptional repressor LacI): enables, IPI with lacI PMID:10700279; IPI with lacI PMID:16858726; IPI with lacI PMID:19805348
- lacZ: enables, IPI with lacZ PMID:23850452; IPI with lacZ PMID:24613486; IPI with lacZ PMID:25953817
